regulation of gene expression (GO:0010468)
Caenorhabditis elegans, WormEnrichr library GO Biological Process 2018

Set type: genes annotated to a Gene Ontology biological process

Genes (96):
- sym-2 (RNA-binding protein sym-2;RRM domain-containing protein)
- spr-5 (Lysine-specific histone demethylase 1)
- stau-1 (DRBM domain-containing protein)
- kars-1 (Lysine--tRNA ligase)
- pmk-2 (Mitogen-activated protein kinase pmk-2;mitogen-activated protein kinase)
- hmg-1.2 (High mobility group protein 1.2)
- eat-2 (Neuronal acetylcholine receptor subunit eat-2)
- C49C3.10 (Protein kinase domain-containing protein)
- mpk-1 (Mitogen-activated protein kinase mpk-1)
- fog-3 (Anti-proliferative protein domain-containing protein)
- zmp-2 (Matrix metalloproteinase-B)
- feh-1 (Amyloid beta A4 precursor protein-binding family B member 2-like;Protein Fe65 homolog)
- tax-2 (Cyclic nucleotide-binding domain-containing protein)
- dyf-5 (Serine/threonine-protein kinase dyf-5)
- cdk-5 (Cyclin-dependent-like kinase 5)
- skpo-1 (Peroxidase skpo-1)
- sop-2 (Polycomb protein sop-2;SAM domain-containing protein)
- atp-2 (ATP synthase subunit beta, mitochondrial)
- atf-2 (Transcription factor atf-2)
- lim-6 (LIM/homeobox protein lim-6)
- gsp-1 (Serine/threonine-protein phosphatase PP1-alpha)
- unc-4 (Homeobox protein unc-4)
- F26F4.8 (C2H2-type domain-containing protein)
- pde-2 (putative 3',5'-cyclic phosphodiesterase pde-2)
- rpt-2 (putative 26S proteasome regulatory subunit 4)
- mpk-2 (Mitogen-activated protein kinase)
- hlh-30 (Helix-loop-helix protein 30)
- atfs-1 (Stress activated transcription factor atfs-1)
- spr-4 (Suppressor of presenilin protein 4)
- clec-38 (C-type lectin domain-containing protein 38)
- hmg-12 (High mobility group protein hmg-12)
- lit-1 (Serine/threonine kinase NLK)
- sox-2 (HMG box domain-containing protein;Transcription factor sox-2)
- tax-6 (Serine/threonine-protein phosphatase 2B catalytic subunit)
- pde-3 (Phosphodiesterase;putative 3',5'-cyclic phosphodiesterase pde-3)
- zip-2 (Transcription factor zip-2)
- atx-2 (Ataxin-2 homolog;Sm domain-containing protein)
- hmg-1.1 (HMG box domain-containing protein)
- cdk-11.2 (Cyclin-dependent kinase 11.2)
- cdk-2 (Cyclin-dependent kinase 2;cyclin-dependent kinase)
- sox-3 (Transcription factor sox-3)
- fem-1 (Sex-determining protein fem-1)
- cdk-11.1 (Cyclin-dependent kinase 11.1)
- skr-1 (Skp1-related protein)
- met-2 (Histone-lysine N-methyltransferase met-2)
- wdr-48 (WD repeat-containing protein 48 homolog)
- ctr-9 (RNA polymerase-associated protein CTR9)
- rars-1 (putative arginine--tRNA ligase, cytoplasmic)
- C04B4.2 (EF-hand domain-containing protein)
- hizr-1 (High zinc activated nuclear receptor protein)
- dac-1 (Dachshund homolog dac-1)
- mab-10 (NAB transcription cofactor mab-10)
- skp-1 (mammalian SKIP (Ski interacting protein) homolog)
- spg-7 (AFG3-like protein spg-7)
- phm-2 (Pharyngeal muscle protein 2)
- let-363 (Target of rapamycin homolog)
- cacn-1 (Splicing factor Cactin)
- kgb-1 (GLH-binding kinase 1)
- tlp-1 (Zinc finger protein tlp-1)
- mes-4 (Histone-lysine N-methyltransferase mes-4)
- ned-8 (Ubiquitin-like protein NEDD8)
- hbl-1 (C2H2-type domain-containing protein;Hunchback-like protein)
- daf-2 (Insulin-like receptor subunit beta;Protein kinase domain-containing protein;receptor protein-tyrosine kinase)
- pde-1 (Phosphodiesterase;putative 3',5'-cyclic phosphodiesterase pde-1)
- tax-4 (Cyclic nucleotide-gated channel)
- pmk-3 (Mitogen-activated protein kinase pmk-3;mitogen-activated protein kinase)
- C04B4.4 (Anaphase-promoting complex subunit 1)
- dbl-1 (Protein dbl-1)
- nsy-1 (Mitogen-activated protein kinase kinase kinase nsy-1;mitogen-activated protein kinase kinase kinase)
- cbp-1 (Protein cbp-1)
- skr-2 (Skp1-related protein)
- cdk-1 (Cyclin-dependent kinase 1)
- emb-30 (Abnormal embryogenesis protein 30)
- lim-4 (LIM/homeobox protein lim-4)
- daf-7 (Dauer larva development regulatory growth factor daf-7)
- kgb-2 (Stress-activated protein kinase JNK)
- usp-46 (Ubiquitin carboxyl-terminal hydrolase 46)
- arid-1 (AT-rich interactive domain-containing protein arid-1)
- F09C12.2 (Mitogen-activated protein kinase)
- fem-3 (Sex-determination protein fem-3)
- pde-5 (putative 3',5'-cyclic phosphodiesterase pde-5)
- F21F3.2 (Protein kinase domain-containing protein)
- cel-1 (mRNA guanylyltransferase)
- Y106G6D.4 (Protein kinase domain-containing protein)
- cec-4 (Chromo domain-containing protein cec-4)
- cec-3 (Chromo domain-containing protein cec-3)
- Y106G6E.1 (Protein kinase domain-containing protein)
- spr-3 (Suppressor of presenilin protein 3)
- sox-4 (Sex-determining region Y protein)
- C04B4.1 (DUF4708 domain-containing protein)
- lin-13 (Zinc finger protein lin-13)
- nono-1 (NOPS domain-containing protein;RRM domain-containing protein)
- egl-4 (cGMP-dependent protein kinase;cGMP-dependent protein kinase egl-4)
- gskl-2 (Protein kinase domain-containing protein)
- pmk-1 (Mitogen-activated protein kinase pmk-1)
- sea-2 (Signal element on autosome protein 2)
